Regulator: NFE2L3 (NFE2 like bZIP transcription factor 3)
Species: Homo sapiens
Database: RegNetwork

Targets (1):
- MAFK (MAF bZIP transcription factor K)
